GO term: defense response to fungus
Species: Canis lupus familiaris
Database: Gene Ontology annotations
Description: Reactions triggered in response to the presence of a fungus that act to protect the cell or organism.
Identifier: GO:0050832
Synonyms: defence response to fungi; defence response to fungus; defense response to fungi
Parent terms: is a defense response; is a response to fungus
Child terms with annotated genes: antifungal humoral response (3); antifungal innate immune response (9); neutrophil-mediated killing of fungus (1)
Aspect: biological process
Evidence codes: IEA electronic annotation

Genes annotated directly: involved in, IEA (4):
MPO, JAGN1, GPR15LG, NLRP10

Further genes annotated to more specific terms (11):
- BCL10 (BCL10 immune signaling adaptor)
- CARD9 (caspase recruitment domain family member 9)
- CX3CR1 (C-X3-C motif chemokine receptor 1)
- DEFB114 (defensin beta 114)
- DEFB119 (defensin beta 119)
- DEFB136 (defensin beta 136)
- IL36RN (interleukin 36 receptor antagonist)
- LTF (lactotransferrin)
- MYO1F (myosin IF)
- PLCG2 (phospholipase C gamma 2)
- RARRES2 (retinoic acid receptor responder 2)
